Organism: Mus musculus
Source: Alliance of Genome Resources disease annotations
Evidence codes: IEA electronic annotation

Associated genes (1):
- Muc1 (mucin 1, transmembrane): implicated via orthology, IEA based on MUC1 (Hsa)

Disease: autosomal dominant tubulointerstitial kidney disease 2
An autosomal dominant tubulointerstitial kidney disease characterized by adult onset of impaired renal function and salt wasting resulting in chronic renal insufficiency and end-stage renal failure by the sixth decade that has material basis in eterozygous mutation in the MUC1 gene on chromosome 1q22.
Identifier: DOID:0061118
Synonyms: ADMCKD1; ADTKD2; AUTOSOMAL DOMINANT MEDULLARY CYSTIC KIDNEY DISEASE WITH OR WITHOUT HYPERURICEMIA; MCKD1; medullary cystic kidney disease 1; medullary cystic kidney disease, autosomal dominant
Parent terms: is a autosomal dominant tubulointerstitial kidney disease
